peptide catabolic process
Bos taurus, Gene Ontology annotations

The chemical reactions and pathways resulting in the breakdown of peptides, compounds of 2 or more (but usually less than 100) amino acids where the alpha carboxyl group of one is bound to the alpha amino group of another.

Identifier: GO:0043171
Synonyms: peptide breakdown; peptide catabolism; peptide degradation
Parent terms: is a peptide metabolic process; is a catabolic process
Child terms with annotated genes: neuropeptide catabolic process (3)
Aspect: biological process
Evidence codes: IBA biological aspect of ancestor; IEA electronic annotation; ISS sequence or structural similarity

Genes annotated directly (7):
- ACE (angiotensin I converting enzyme): involved in, IEA
- ADAMTS13 (ADAM metallopeptidase with thrombospondin type 1 motif 13): involved in, IEA
- CPA4 (carboxypeptidase A4): involved in, IEA
- CPQ (carboxypeptidase Q): involved in, ISS; IBA
- IDE (insulin degrading enzyme): involved in, IEA; ISS; IBA
- LTA4H (leukotriene A4 hydrolase): involved in, ISS; IBA
- TPP1 (tripeptidyl peptidase 1): involved in, IEA; ISS

Genes annotated directly: involved in, IBA (7):
- ERAP1 (endoplasmic reticulum aminopeptidase 1)
- TRHDE (thyrotropin releasing hormone degrading enzyme)
- ERAP2 (endoplasmic reticulum aminopeptidase 2)
- ANPEP (alanyl aminopeptidase, membrane)
- LVRN (laeverin)
- NPEPPS (aminopeptidase puromycin sensitive)
- ENPEP (glutamyl aminopeptidase)

Further genes annotated to more specific terms (2):
CTSH, MME
